BIOCARTA_NO2IL12_PATHWAY
Mus musculus, MSigDB 2026.2.Mm, BioCarta pathways

NO2-dependent IL 12 Pathway in NK cells. Macrophages and NK cells help provide innate immunity against infection by intracellular parasites and communicate with each other to regulate this process. When stimulated, macrophages secrete the cytokine IL-12 that is essential for activation of the cytotoxic activity of natural killer (NK) cells. IL-12 stimulates this NK cell response through activation of a JAK/STAT signaling pathway. Binding of IL-12 to its receptor on NK cells causes tyrosine phosphorylation and activation of JAK2 and another JAK kinase, Tyk2. Tyk2 in turn phosphorylates the transcription factor STAT4, which can then translocate to the nucleus to activate genes, including the expression of interferon-gamma. IFN-gamma and IL-12 induce the differentiation of TH1 helper T cells that activate macrophages through interferon-gamma. A key modulator of NK cell activation by IL-12 is nitric oxide, NO, produced from arginine by the inducible nitric oxide synthase NOS2. Inactivation of the NOS2 gene in mice impairs the initial innate response to infection, including the activation of NK cells. This phenotype is similar to that of mice lacking interferon-gamma or IL-12 and a similar effect can be produced by inhibiting NOS2 with L-N6-iminoethyl-lysine (L-NIL) during infection, blocking the activation of NK cells by IL-12. NO production does not affect the activation of JAK2 by IL-12, but is required for Tyk2 activity, the downstream activation of STAT-4 and the production of interferon-gamma by NK cells. The role of NO in Tyk2 activation is not yet known, but does not seem to involve change the phosphorylation status of Tyk2. Curiously, activation of T cells by IL-12 does not appear to involved NO production, indicating a distinct mechanism is involved in NK cells. NO also plays a role as a feedback inhibitor of IL-12 production by macrophages, helping to prevent over-activation of the Th1 cells by IL-12. NO appears to make an important contribution to the early innate response to infections before specific immunity is active.

Members (15):
- Ccr5 (C-C motif chemokine receptor 5)
- Cd2 (CD2 antigen)
- Cd247 (CD247 antigen)
- Cd3d (CD3 antigen, delta polypeptide)
- Cd3e (CD3 antigen, epsilon polypeptide)
- Cd3g (CD3 antigen, gamma polypeptide)
- Cd4 (CD4 antigen)
- Cxcr3 (C-X-C motif chemokine receptor 3)
- Ifng (interferon gamma)
- Il12rb1 (interleukin 12 receptor, beta 1)
- Il12rb2 (interleukin 12 receptor, beta 2)
- Jak2 (Janus kinase 2)
- Nos2 (nitric oxide synthase 2, inducible)
- Stat4 (signal transducer and activator of transcription 4)
- Tyk2 (tyrosine kinase 2)
